microRNA set: vocal learning (GO:0042297)
Species: Homo sapiens
Database: miEAA, GO Annotations indirect mature

microRNAs (74):
- hsa-let-7b-5p
- hsa-miR-106b-5p
- hsa-miR-125a-3p
- hsa-miR-128-1-5p
- hsa-miR-128-2-5p
- hsa-miR-140-3p
- hsa-miR-1537-5p
- hsa-miR-16-5p
- hsa-miR-17-5p
- hsa-miR-185-5p
- hsa-miR-1914-3p
- hsa-miR-196a-5p
- hsa-miR-218-5p
- hsa-miR-223-5p
- hsa-miR-26b-5p
- hsa-miR-297
- hsa-miR-299-3p
- hsa-miR-302a-5p
- hsa-miR-3184-5p
- hsa-miR-324-5p
- hsa-miR-34a-5p
- hsa-miR-34c-5p
- hsa-miR-3659
- hsa-miR-3688-5p
- hsa-miR-3691-5p
- hsa-miR-376b-5p
- hsa-miR-376c-5p
- hsa-miR-421
- hsa-miR-423-5p
- hsa-miR-4306
- hsa-miR-4320
- hsa-miR-4428
- hsa-miR-4444
- hsa-miR-4491
- hsa-miR-449a
- hsa-miR-449b-5p
- hsa-miR-4644
- hsa-miR-4657
- hsa-miR-4658
- hsa-miR-4743-5p
- hsa-miR-4752
- hsa-miR-4786-5p
- hsa-miR-498-5p
- hsa-miR-5194
- hsa-miR-548ac
- hsa-miR-548as-3p
- hsa-miR-548au-3p
- hsa-miR-548bb-3p
- hsa-miR-548d-3p
- hsa-miR-548h-3p
- hsa-miR-548u
- hsa-miR-548z
- hsa-miR-552-3p
- hsa-miR-567
- hsa-miR-5693
- hsa-miR-571
- hsa-miR-574-5p
- hsa-miR-6077
- hsa-miR-6079
- hsa-miR-616-5p
- hsa-miR-6734-5p
- hsa-miR-6738-5p
- hsa-miR-6781-5p
- hsa-miR-6790-5p
- hsa-miR-6818-5p
- hsa-miR-6867-5p
- hsa-miR-7-5p
- hsa-miR-7114-5p
- hsa-miR-7161-5p
- hsa-miR-769-5p
- hsa-miR-8056
- hsa-miR-8087
- hsa-miR-891a-3p
- hsa-miR-99b-5p
